Organism: Mus musculus
Source: Enrichr library MGI Mammalian Phenotype Level 4 2024
Set type: genes associated with a phenotype
Resource: http://www.informatics.jax.org/

Genes (35):
Ret Akap6 Mybpc1 Fgfr1 Gdf11 Chrna1 Pou4f1 Adamtsl2 Ptger4 Kif26b Dlk1 Rln1 Zdhhc16 Prrx1 Kdm6b Nek8 Abhd5 Agrn Osr2 Sim1 Oca2 Wnt9b Fgfr2 Dclre1b Dlx2
Ripk1 F10 Nedd4 Slc38a2 Runx1 Ptbp2 Scn1a Kif20b Pax9 Hoxa3

Gene set: Neonatal Lethality MP:0002058
